axis elongation
Xenopus laevis, Gene Ontology annotations

The developmental growth that results in the elongation of a line that defines polarity or symmetry in an anatomical structure.

Identifier: GO:0003401
Parent terms: is a developmental growth involved in morphogenesis
Child terms with annotated genes: convergent extension involved in axis elongation (2); branch elongation of an epithelium (1)
Aspect: biological process
Evidence codes: IMP mutant phenotype

Genes annotated directly (6):
- ccdc88c.L (coiled-coil domain containing 88C L homeolog): acts upstream of or within, IMP PMID:16026968
- cd63.L (CD63 molecule L homeolog): acts upstream of or within, IMP PMID:33274330 | involved in, IMP PMID:33274330
- clk1.L (CDC like kinase 1 L homeolog): acts upstream of or within, IMP PMID:33230114
- ctnnb1.L (catenin beta 1 L homeolog): acts upstream of or within, IMP PMID:16026968
- foxi1.L (forkhead box I1 L homeolog): acts upstream of or within, IMP PMID:17229765
- smad2.S (SMAD family member 2 S homeolog): acts upstream of or within, IMP PMID:17112317

Further genes annotated to more specific terms (3):
fgf1.L, mak.L, otx2.S
